# LY900009

Organism: Homo sapiens
Source: Probes & Drugs

Targets (6):
- PSENEN (presenilin enhancer, gamma-secretase subunit): biochemical pActivity 9.57
- APH1B (aph-1B gamma-secretase subunit): biochemical pActivity 9.57
- PSEN1 (presenilin 1): biochemical pActivity 9.57
- PSEN2 (presenilin 2): biochemical pActivity 9.57
- NCSTN (nicastrin): biochemical pActivity 9.57
- APH1A (aph-1A gamma-secretase subunit): biochemical pActivity 9.57
